Organism: Homo sapiens
Source: Enrichr library DSigDB
Set type: genes related to a drug: targets, kinase assay hits, perturbation signatures and literature links
Resource: http://tanlab.ucdenver.edu/DSigDB/DSigDBv1.0/

Genes (100):
PLA2G7 TDP1 PARP1 HMOX1 PLK1 CYP1A1 CTNNB1 ALOX15 POLB ITGA4 RNASEH1 GSTO1 ALPG EZH2 RECQL CLK3 MET IL6 PRMT1 COMT BAX RIN1 FBP1 CDKN1A FEN1
POLI EGLN1 MAPT HGF CDKN2C CASP9 HPGD PREPL UHRF1 ESR1 CYP2C9 PSCA TNF CAT PSIP1 ALPL DNMT1 PAFAH1B3 ABCC2 PARG ABL1 STK33 BLM POLH APOBEC3G
CYCS NFE2L2 FGF22 ALDH1A1 CASP6 TOP1 CCNB1 ARHGDIB TRA SLC2A1 CYP1B1 SENP8 CBX1 BCL2 L3MBTL1 PAFAH1B2 CYP1A2 POLK TOP2A PIK3CA PTGS2 THPO HSD17B10 MBD2 PIM2
SENP1 TP73 KDM4E GSK3A TP63 WRN CASP3 SIRT1 RELA MYC TP53I3 HIF1A GFER HSP90AA1 GPR35 APOBEC3A EHMT2 BAZ2B MPHOSPH8 APEX1 KDM4A ABCC1 CYP2C19 GLS MMP9

Gene list: myricetin CTD 00001847
